Organism: Saccharomyces cerevisiae S288C
Source: Alliance of Genome Resources disease annotations
Evidence codes: IEA electronic annotation

Associated genes (3):
- YCF1 (ATP-binding cassette glutathione S-conjugate transporter YCF1): implicated via orthology, IEA based on ABCC2 (Hsa)
- HMG2 (hydroxymethylglutaryl-CoA reductase (NADPH) HMG2): implicated via orthology, IEA based on Hmgcr (Rno)
- HMG1 (hydroxymethylglutaryl-CoA reductase (NADPH) HMG1): implicated via orthology, IEA based on Hmgcr (Rno)

Disease: drug-induced hepatitis
Liver disease lasting six months or more, caused by an adverse drug effect. The adverse effect may result from a direct toxic effect of a drug or metabolite, or an idiosyncratic response to a drug or metabolite.
Identifier: DOID:2044
Synonyms: chronic hepatitis, drug-induced; chronic hepatitis, drug-related; Drug-Induced Hepatitides; Drug-Induced Liver Injury, Chronic
Parent terms: is a Chemical and Drug Induced Liver Injury; is a Chronic Hepatitis
